# amyloidosis

Organism: Mus musculus
Source: Alliance of Genome Resources disease annotations
Evidence codes: IEA electronic annotation

A disease of metabolism that is characterized by extracellular tissue deposition of mis-folded amyloid fibrils built up by twisted protofilaments, deposited in the spaces between the cells of vital organs, causing disruption of organ tissue structure and function. These deposits may result in a wide range of clinical manifestations depending upon their type, location, and the amount of deposition.

Associated genes (18):
- Adipoq (adiponectin, C1Q and collagen domain containing): marker via orthology, IEA based on ADIPOQ (Hsa)
- Apcs (amyloid P component, serum): implicated via orthology, IEA based on APCS (Hsa)
- App (amyloid beta precursor protein): implicated via orthology, IEA based on APP (Hsa)
- Csf1 (colony stimulating factor 1 (macrophage)): marker via orthology, IEA based on CSF1 (Hsa)
- Gcsam (germinal center associated, signaling and motility): implicated via orthology, IEA based on GCSAM (Hsa)
- Got1 (glutamic-oxaloacetic transaminase 1, soluble): implicated via orthology, IEA based on GOT1 (Hsa)
- Htt (huntingtin): implicated via orthology, IEA based on HTT (Hsa)
- Iapp (islet amyloid polypeptide): implicated via orthology, IEA based on IAPP (Hsa)
- Il6 (interleukin 6): implicated via orthology, IEA based on IL6 (Hsa)
- Itm2b (integral membrane protein 2B): implicated via orthology, IEA based on ITM2B (Hsa)
- Lyz1 (lysozyme 1): implicated via orthology, IEA based on LYZ (Hsa)
- Lyz2 (lysozyme 2): implicated via orthology, IEA based on LYZ (Hsa)
- Lyz3 (lysozyme 3): implicated via orthology, IEA based on LYZ (Hsa)
- Serpine1 (serine (or cysteine) peptidase inhibitor, clade E, member 1): implicated via orthology, IEA based on SERPINE1 (Hsa)
- Tnf (tumor necrosis factor): marker via orthology, IEA based on TNF (Hsa)
- Tnfrsf1a (tumor necrosis factor receptor superfamily, member 1a): marker via orthology, IEA based on TNFRSF1A (Hsa)
- Trem1 (triggering receptor expressed on myeloid cells 1): marker via orthology, IEA based on TREM1 (Hsa)
- Ttr (transthyretin): implicated via orthology, IEA based on TTR (Hsa)

Further genes annotated to more specific terms (24):
- Gpnmb (glycoprotein (transmembrane) nmb)
- Mmp1b (matrix metallopeptidase 1b (interstitial collagenase))
- Apoe (apolipoprotein E)
- B2m (beta-2 microglobulin)
- Il31ra (interleukin 31 receptor A)
- Mme (membrane metallo endopeptidase)
- Tgfbi (transforming growth factor, beta induced)
- Gsn (gelsolin)
- Pola1 (polymerase (DNA directed), alpha 1)
- Mmp2 (matrix metallopeptidase 2)
- Mmp1a (matrix metallopeptidase 1a (interstitial collagenase))
- Fga (fibrinogen alpha chain)
- Il1rn (interleukin 1 receptor antagonist)
- Osmr (oncostatin M receptor)
- Nlrp3 (NLR family, pyrin domain containing 3)
- Mmp3 (matrix metallopeptidase 3)
- Ccr1 (C-C motif chemokine receptor 1)
- Clu (clusterin)
- Aqp4 (aquaporin 4)
- Aoc3 (amine oxidase, copper containing 3)
- Olr1 (oxidized low density lipoprotein (lectin-like) receptor 1)
- Ccr1l1 (C-C motif chemokine receptor 1 like 1)
- Tacstd2 (tumor-associated calcium signal transducer 2)
- Cst3 (cystatin C)

Identifier: DOID:9120
Synonyms: amyloid disease; amyloidoses
Parent terms: is a Proteostasis Deficiencies
Child terms with annotated genes: Muckle-Wells syndrome (2); immunoglobulin light chain amyloidosis (4); Familial Amyloidosis (18); Amyloid Neuropathies (5); amyloidoma (4); cerebral amyloid angiopathy (9)
